# cholesterol binding

Organism: Homo sapiens
Source: miEAA, miRPathDB GO Molecular function mature

microRNAs (1):
hsa-miR-4424
